WDR82P1
Homo sapiens, miEAA, miRTarBase mature

microRNAs (31):
- hsa-miR-6807-3p
- hsa-miR-675-3p
- hsa-miR-7162-5p
- hsa-miR-135b-5p
- hsa-miR-585-3p
- hsa-miR-8064
- hsa-miR-501-3p
- hsa-miR-3074-5p
- hsa-miR-6737-3p
- hsa-miR-6815-3p
- hsa-miR-5689
- hsa-miR-3646
- hsa-miR-4742-3p
- hsa-miR-217-5p
- hsa-miR-135a-5p
- hsa-miR-516a-3p
- hsa-miR-4735-3p
- hsa-miR-5683
- hsa-miR-7157-3p
- hsa-miR-5008-3p
- hsa-miR-6757-3p
- hsa-miR-5011-3p
- hsa-miR-493-3p
- hsa-miR-1252-3p
- hsa-miR-4637
- hsa-miR-18b-5p
- hsa-miR-18a-5p
- hsa-miR-502-3p
- hsa-miR-3171
- hsa-miR-516b-3p
- hsa-miR-2276-3p
